Organism: Rattus norvegicus
Source: miEAA, miRWalk Pathways mature

microRNAs (2):
rno-miR-124-3p, rno-miR-29b-3p

microRNA set: rno04514 Cell adhesion molecules CAMs
